GO term: negative regulation of myoblast fusion
Species: Canis lupus familiaris
Database: Gene Ontology annotations
Description: Any process that stops, prevents or reduces the frequency, rate or extent of myoblast fusion.
Identifier: GO:1901740
Synonyms: down regulation of myoblast fusion; down-regulation of myoblast fusion; downregulation of myoblast fusion
Parent terms: is a negative regulation of syncytium formation by plasma membrane fusion; is a regulation of myoblast fusion
Regulates: negatively regulates myoblast fusion
Aspect: biological process
Evidence codes: IEA electronic annotation

Genes annotated directly (2):
- CFLAR (CASP8 and FADD like apoptosis regulator): involved in, IEA
- TMEM182 (transmembrane protein 182): involved in, IEA
